Disease: Cytotoxic Cerebral Edema
Species: Homo sapiens
Database: DisGeNET, all sources
UMLS: C0472388
Class: Pathologic Function

Score 0.3 or more (8):
MMP9, MYLK, NOS2, PLAU, S100B, TNF, NTN1, MYL9
